Set: Hereditary non-polyposis colorectal cancer syndrome
Species: Homo sapiens
Database: Enrichr library DisGeNET
Set type: genes associated with a disease
Resource: https://www.disgenet.org

Genes (27):
ATM, BARD1, CDH1, CDKN1B, CHEK2, CTNNA1, EPCAM, EPHX1, EXO1, FAN1, GALNT12, KRAS, MLH1, MLH3, MSH2, MSH3, MSH6, NFKBIZ, PALB2, PIK3CA, PMS1, PMS2, RPS20, SEMA4A, SMARCA4,
TGFBR2, XRCC4
